# transforming growth factor beta receptor complex assembly

Organism: Canis lupus familiaris
Source: Gene Ontology annotations
Aspect: biological process
Evidence codes: IEA electronic annotation

The aggregation, arrangement and bonding together of a ligand-bound type II transforming growth factor beta (TGF-beta) receptor dimer with a type I TGF-beta receptor dimer, following ligand binding, to form a heterotetrameric TGF-beta receptor complex.

Genes annotated directly (1):
- LOC612523 (EP300-interacting inhibitor of differentiation 2): involved in, IEA

Identifier: GO:0007181
Synonyms: TGF-beta receptor complex assembly; TGF-beta:type II receptor:type I receptor complex assembly; TGFbeta receptor complex assembly
Parent terms: is a protein-containing complex assembly; part of transforming growth factor beta receptor signaling pathway
